Organism: Canis lupus familiaris
Source: Gene Ontology annotations
Aspect: molecular function
Evidence codes: IBA biological aspect of ancestor; IEA electronic annotation

Genes annotated directly (3):
- DPYSL4 (dihydropyrimidinase like 4): enables, IBA; IEA
- DPYSL2 (dihydropyrimidinase like 2): enables, IBA; IEA
- DPYSL5 (dihydropyrimidinase like 5): enables, IBA; IEA

Genes annotated directly: enables, IEA (5):
AMDHD1, CAD, CRMP1, DPYS, DPYSL3

Further genes annotated to more specific terms (8):
- A0A8I3MFT6
- DCLRE1A (DNA cross-link repair 1A)
- DCLRE1B (DNA cross-link repair 1B)
- DPEP1 (dipeptidase 1)
- DPEP2 (dipeptidase 2)
- LOC489748 (dipeptidase 3)
- MBLAC2 (metallo-beta-lactamase domain containing 2)
- OPLAH (5-oxoprolinase, ATP-hydrolysing)

GO term: hydrolase activity, acting on carbon-nitrogen (but not peptide) bonds, in cyclic amides
Catalysis of the hydrolysis of any non-peptide carbon-nitrogen bond in a cyclic amide.
Identifier: GO:0016812
Parent terms: is a hydrolase activity, acting on carbon-nitrogen (but not peptide) bonds
Child terms with annotated genes: dihydroorotase activity (1); dihydropyrimidinase activity (1); beta-lactamase activity (6); 5-oxoprolinase (ATP-hydrolyzing) activity (1); hydroxyisourate hydrolase activity (1); imidazolonepropionase activity (1)
